# SRSF4

Organism: Homo sapiens
Source: miEAA, NPInter mature

microRNAs (4):
hsa-miR-1913, hsa-miR-1180-3p, hsa-miR-877-3p, hsa-miR-769-3p
